GO term: chloride:bicarbonate antiporter activity
Species: Danio rerio
Database: Gene Ontology annotations
Description: Enables the transfer of a solute or solutes from one side of a membrane to the other according to the reaction: chloride(in) + HCO3-(out) = chloride(out) + HCO3-(in).
Identifier: GO:0140900
Synonyms: bicarbonate:chloride antiporter activity; chloride:hydrogencarbonate antiporter activity
Parent terms: is a solute:inorganic anion antiporter activity; is a chloride transmembrane transporter activity; is a bicarbonate:monoatomic anion antiporter activity
Aspect: molecular function
Evidence codes: IBA biological aspect of ancestor; IDA direct assay

Genes annotated directly (2):
- slc4a2a (solute carrier family 4 member 2a): enables, IDA PMID:15914778; IBA
- slc4a2b (solute carrier family 4 member 2b): enables, IDA PMID:18046018

Genes annotated directly: enables, IBA (7):
slc26a1, slc26a2, slc26a4, slc26a5, slc26a6.2, slc26a6l2, slc4a3
